# absent compact bone

Organism: Mus musculus
Source: Mouse Genome Informatics, Mammalian Phenotype annotations of single-gene genotypes

absence of the outer layers of solid, hard bone that covers spongy bone

Genes whose perturbation gives this phenotype (2):
- Ifitm5 (interferon induced transmembrane protein 5): Ifitm5<em1Pmof>/Ifitm5<+> PMID:29174564
- Tcirg1 (T cell, immune regulator 1, ATPase, H+ transporting, lysosomal V0 protein A3): Tcirg1<tm1Ypl>/Tcirg1<tm1Ypl> PMID:25811986

Identifier: MP:0010969
Synonyms: absent cortical bone
Parent terms: is a abnormal compact bone morphology
